Myoblast, Skeletal muscle
Homo sapiens, CellMarker 2.0

Cell Ontology: CL:0000056
Papers: Machine learning uncovers cell identity regulator by histone code. Nature communications 2020 (PMID 32483223)
Tissue: Skeletal muscle
Condition: normal

Marker genes (24):
- EMD (emerin): experiment (PMID 32483223)
- EYA1 (EYA transcriptional coactivator and phosphatase 1): experiment (PMID 32483223)
- EYA2 (EYA transcriptional coactivator and phosphatase 2): experiment (PMID 32483223)
- GLI2 (GLI family zinc finger 2): experiment (PMID 32483223)
- LEMD2 (LEM domain nuclear envelope protein 2): experiment (PMID 32483223)
- MAPK12 (mitogen-activated protein kinase 12): experiment (PMID 32483223)
- MEF2A (myocyte enhancer factor 2A): experiment (PMID 32483223)
- MEF2C (myocyte enhancer factor 2C): experiment (PMID 32483223)
- MEF2D (myocyte enhancer factor 2D): experiment (PMID 32483223)
- MEOX1 (mesenchyme homeobox 1): experiment (PMID 32483223)
- MET (MET proto-oncogene, receptor tyrosine kinase): experiment (PMID 32483223)
- MYF5 (myogenic factor 5): experiment (PMID 32483223)
- MYF6 (myogenic factor 6): experiment (PMID 32483223)
- MYOD1 (myogenic differentiation 1): experiment (PMID 32483223)
- MYOG (myogenin): experiment (PMID 32483223)
- NRG1 (neuregulin 1): experiment (PMID 32483223)
- PAX3 (paired box 3): experiment (PMID 32483223)
- PAX7 (paired box 7): experiment (PMID 32483223)
- SIX1 (SIX homeobox 1): experiment (PMID 32483223)
- SIX2 (SIX homeobox 2): experiment (PMID 32483223)
- SMTN (smoothelin): experiment (PMID 32483223)
- TCF12 (transcription factor 12): experiment (PMID 32483223)
- TEAD4 (TEA domain transcription factor 4): experiment (PMID 32483223)
- TGFB1 (transforming growth factor beta 1): experiment (PMID 32483223)
